dentin dysplasia type IC
Homo sapiens, Rat Genome Database disease ontology annotations

A dentin dysplasia characterized by tooth crowns that are normal in morphology, form, and color and roots that are short, blunt, and malformed, resulting in severe tooth hypermobility starting in late childhood followed by spontaneous tooth loss around 20 years of age, that has material basis in heterozygous mutation in the SSUH2 gene on chromosome 3p25.

Identifier: DOID:0070706
Synonyms: DENTIN DYSPLASIA, TYPE IC
Parent terms: is a autosomal dominant disease; is a dentin dysplasia
Evidence codes: IAGP association of genotype and phenotype

Genes annotated directly (1):
- SSUH2 (ssu-2 homolog): IAGP from ClinVar; IAGP from OMIM
